GO term: rhythmic synaptic transmission
Species: Homo sapiens
Database: Gene Ontology annotations
Description: Any process involved in the generation of rhythmic, synchronous synaptic inputs in a neural circuit.
Identifier: GO:0060024
Parent terms: is a modulation of chemical synaptic transmission
Aspect: biological process
Evidence codes: ISS sequence or structural similarity

Genes annotated directly (2):
- PTEN (phosphatase and tensin homolog): involved in, ISS PMID:17706614
- NLGN3 (neuroligin 3): involved in, ISS
